Organism: Candida albicans SC5314
Source: Gene Ontology annotations
Aspect: biological process
Evidence codes: IBA biological aspect of ancestor; IDA direct assay; ISS sequence or structural similarity

Genes annotated directly (2):
- CAALFM_C403700WA (uncharacterized protein): involved in, IBA
- CAN1 (Can1p): acts upstream of or within, IDA PMID:9180275; ISS PMID:7725800

Further genes annotated to more specific terms (5):
AVT4, CAALFM_C303690WA, CAALFM_C604110WA, GAP1, GAP2

GO term: basic amino acid transport
The directed movement of basic amino acids, amino acids with a pH above 7, into, out of or within a cell, or between cells, by means of some agent such as a transporter or pore.
Identifier: GO:0015802
Parent terms: is a amino acid transport
Child terms with annotated genes: lysine transport (2); L-histidine transport (2); basic amino acid transmembrane transport (7)
